# increased spatial extent of histone H3-K9 methylation at mating type locus during vegetative growth

Organism: Schizosaccharomyces pombe
Source: PomBase single-locus phenotype annotations

A cellular process phenotype observed in the vegetative growth phase of the life cycle in which methylation of lysine at position 9 of histone H3 at the mating type locus is observed over an increased portion of the mating-type region.

Genes whose perturbation gives this phenotype (1):
- cdc22 (ribonucleoside reductase large subunit Cdc22): cdc22-3 (amino_acid_mutation, Not assayed or wild type, Chromatin immunoprecipitation experiment) PMID:18030666

Identifier: FYPO:0008069
Parent terms: is a increased histone H3-K9 methylation at mating type locus during vegetative growth
